# PMC7064093-CAM4-9-2085-s001.docx-0-AKT2 AKT2

Organism: Homo sapiens
Source: Enrichr library Rummagene kinases
Set type: gene sets mined from supplementary tables of open-access papers
Resource: https://rummagene.com/

Genes (23):
SMO, PGR, ARID2, CYP2C9, MPL, PTCH1, MAP2K1, CFTR, MYD88, EGFR, TPMT, CYP2C19, GNAS, NRAS, CYP2C18, CD274, BRCA2, KDR, IDH2, RRM1, ESR1, USH2A, FGFR3

Study: PMC7064093
